L-arginine transmembrane transporter activity
Homo sapiens, Harmonizome dataset GO Molecular Function Annotations 2023

Catalysis of the stereospecific transfer of L-arginine, 2-amino-5-guanidinopentanoic acid, across a biological membrane. (Gene Ontology, GO_0061459)

Link: http://amigo.geneontology.org/amigo/term/GO:0061459
Set type: molecular function
Association: gene-molecular function associations from curated gene annotations
Measurement: association by literature curation

Genes (11):
SLC38A9, SLC7A3, SLC7A6, SLC47A1, SLC7A1, SLC7A7, SLC25A29, SLC25A2, SLC66A1, SLC25A15, SLC22A2
